microRNA set: epithelial cell differentiation
Species: Homo sapiens
Database: miEAA, miRPathDB GO Biological process mature

microRNAs (52):
hsa-let-7f-2-3p, hsa-miR-101-3p, hsa-miR-106a-5p, hsa-miR-124-3p, hsa-miR-125a-5p, hsa-miR-126-3p, hsa-miR-128-3p, hsa-miR-133b, hsa-miR-135a-5p, hsa-miR-138-5p, hsa-miR-139-5p, hsa-miR-140-5p, hsa-miR-141-3p, hsa-miR-144-3p, hsa-miR-144-5p, hsa-miR-145-5p, hsa-miR-148a-3p, hsa-miR-155-5p, hsa-miR-184, hsa-miR-185-5p, hsa-miR-18a-5p, hsa-miR-199a-5p, hsa-miR-19a-3p, hsa-miR-200a-3p, hsa-miR-200a-5p,
hsa-miR-200b-3p, hsa-miR-200b-5p, hsa-miR-200c-3p, hsa-miR-203a-3p, hsa-miR-203a-5p, hsa-miR-206, hsa-miR-27a-3p, hsa-miR-27b-3p, hsa-miR-29a-3p, hsa-miR-29b-3p, hsa-miR-302b-5p, hsa-miR-302d-5p, hsa-miR-34a-5p, hsa-miR-34c-5p, hsa-miR-378a-3p, hsa-miR-429, hsa-miR-449a, hsa-miR-451a, hsa-miR-4799-5p, hsa-miR-486-3p, hsa-miR-494-3p, hsa-miR-624-3p, hsa-miR-625-5p, hsa-miR-663a, hsa-miR-6740-5p,
hsa-miR-6826-5p, hsa-miR-9-5p
